allantoicase activity
Candida albicans SC5314, Gene Ontology annotations

Catalysis of the reaction: allantoate + H2O = (S)-ureidoglycolate + urea.

Identifier: GO:0004037
Synonyms: allantoine amidinohydrolase activity
Parent terms: is a hydrolase activity, acting on carbon-nitrogen (but not peptide) bonds, in linear amidines
Aspect: molecular function
Evidence codes: IBA biological aspect of ancestor

Genes annotated directly (1):
- CAALFM_C200630CA (allantoicase): enables, IBA
